Organism: Mus musculus
Source: miEAA, miRTarBase mature

microRNAs (4):
mmu-miR-466k, mmu-miR-466i-5p, mmu-miR-466l-5p, mmu-miR-466d-5p

microRNA set: Zfp691
